Organism: Mus musculus
Source: Enrichr library MGI Mammalian Phenotype 2017
Set type: genes associated with a phenotype

Genes (11):
Ednrb Gdnf Pds5a Pds5b Phox2b Ret Sema3a Sox10 Spry2 Tlx2 Zic2

Gene list: MP:0001044 abnormal enteric nervous system morphology
